Gene list: hyperoxia
Species: Homo sapiens
Database: Harmonizome dataset GeneRIF Biological Term Annotations
Description: elevated concentration of O2 in the blood, alveoli or other tissues resulting in the increased pressure of this component of body gases (Mammalian Phenotype Ontology, MP_0002319)
Set type: biological term
Association: gene-biological term associations from literature-supported statements describing functions of genes
Measurement: association by literature curation

Genes (26):
ABL1, ATR, BCL2L1, CDKN1A, CHEK1, CYP1A1, DNM2, EIF4E, EIF4EBP1, HIF1A, HMGB1, HSPA5, IKBKB, IL1B, JUN, NCF1, NFKB1, PDIA3, RB1, RELA, SOD2, TERC, TERT, TNF, TP53,
VEGFA
